Relations of Homo sapiens FMNL1 in curated interaction databases, through Pathway Commons

FMNL1 interacts with ABCB8 (BioGRID) [PMID 23182705]; ABCF1 (BioGRID) [PMID 23182705]; ACTN4 (BioGRID) [PMID 23182705]; ACTR5 (IntAct/BioGRID) [PMID 26496610]; AHNAK (BioGRID) [PMID 23182705]; APP (BioGRID) [PMID 21832049]; ARHGAP17 (BioGRID) [PMID 23182705]; ARHGAP4 (BioGRID) [PMID 23182705]; ATAD3A (BioGRID) [PMID 23182705]; ATG16L1 (BioGRID) [PMID 30196744]; ATP5F1B (BioGRID) [PMID 23182705]; CA9 (BioGRID) [PMID 28692057]; CAP1 (BioGRID) [PMID 23182705]; CD44 (BioGRID) [PMID 23182705]; CDC42 (BioGRID) [PMID 31871319]; CHCHD3 (BioGRID) [PMID 23182705]; COPB1 (BioGRID) [PMID 23182705]; CORO1A (BioGRID) [PMID 23182705]; CORO1C (BioGRID) [PMID 23182705]; CWF19L1 (BioGRID) [PMID 23182705]; FLI1 (BioGRID) [PMID 23182705]; FLII (BioGRID) [PMID 23182705]; FLNB (BioGRID) [PMID 23182705]; GAS7 (IntAct/BioGRID) [PMID 16055720]; GEMIN5 (BioGRID) [PMID 23182705].
FMNL1 interacts with H1-2 (IntAct/BioGRID) [PMID 30021884]; H1-4 (IntAct/BioGRID) [PMID 30021884]; HEY1 (BioGRID) [PMID 27129302]; HMG20A (IntAct/BioGRID) [PMID 25416956]; HSP90B1 (BioGRID) [PMID 23182705]; HSPA1A (BioGRID) [PMID 23182705]; HSPA1B (BioGRID) [PMID 23182705]; HSPA5 (BioGRID) [PMID 23182705]; HSPA7 (BioGRID) [PMID 23182705]; KCTD10 (BioGRID) [PMID 23182705]; LIMA1 (BioGRID) [PMID 23182705]; LMO7 (BioGRID) [PMID 23182705]; LSP1 (BioGRID) [PMID 23182705]; MMS19 (BioGRID) [PMID 22678362]; MS4A1 (BioGRID) [PMID 23182705]; MTCH2 (BioGRID) [PMID 23182705]; NHLRC2 (BioGRID) [PMID 30397336]; NPM1 (BioGRID) [PMID 23182705]; NUFIP2 (BioGRID) [PMID 23182705]; OTUD4 (BioGRID) [PMID 23182705]; PARP1 (BioGRID) [PMID 23182705]; PFN1 (BioGRID/HPRD) [PMID 10958683]; PFN2 (BioGRID) [PMID 10958683]; PHB2 (BioGRID) [PMID 23182705]; PLEC (BioGRID) [PMID 23182705].
FMNL1 interacts with POLR3E (IntAct/BioGRID) [PMID 26496610]; PPP1R10 (IntAct/BioGRID) [PMID 28514442]; PPP1R12A (BioGRID) [PMID 23182705]; PRPF40A (BIND/IntAct/BioGRID/HPRD) [PMID 15231748, 16055720]; RAB11A (BioGRID) [PMID 37232246]; RAB25 (BioGRID) [PMID 37232246]; RAB4A (BioGRID) [PMID 37232246]; RAC1 (BioGRID/HPRD) [PMID 10958683, 31871319]; RAC2 (BioGRID) [PMID 31871319]; RALY (BioGRID) [PMID 23182705]; RARA (BioGRID) [PMID 23182705]; RHOA (BioGRID) [PMID 31871319]; RHOB (BioGRID) [PMID 31871319]; RHOD (BioGRID) [PMID 31871319]; RHOF (BioGRID) [PMID 31871319]; RHOG (BioGRID) [PMID 31871319]; RHOH (BioGRID) [PMID 31871319]; RHOJ (BioGRID) [PMID 31871319]; RHOU (BioGRID) [PMID 31871319]; RND2 (BioGRID) [PMID 31871319]; RPL11 (BioGRID) [PMID 23182705]; SIPA1 (BioGRID) [PMID 23182705]; SIPA1L3 (BioGRID) [PMID 23182705]; SRGAP2 (IntAct) [PMID 21148482]; SRPK2 (BioGRID) [PMID 26167880].
FMNL1 interacts with SSRP1 (BioGRID) [PMID 23182705]; STOM (BioGRID) [PMID 23182705]; STRN3 (IntAct/BioGRID) [PMID 24255178]; SUPT16H (BioGRID) [PMID 23182705]; TAP2 (BioGRID) [PMID 23182705]; TBK1 (IntAct) [PMID 29251827]; TCERG1 (BioGRID) [PMID 16055720]; THOC5 (IntAct/BioGRID) [PMID 26496610]; TIA1 (BioGRID) [PMID 23182705]; TMPO (BioGRID) [PMID 23182705]; TOMM40 (BioGRID) [PMID 23182705]; TRIM54 (BioGRID) [PMID 31391242]; TUFM (BioGRID) [PMID 23182705]; VDAC1 (BioGRID) [PMID 23182705]; XRCC5 (BioGRID) [PMID 23182705]; XRCC6 (IntAct/BioGRID/HPRD) [PMID 16169070, 23182705]; ZNF787 (BioGRID) [PMID 23182705].